TG(22:2(13Z,16Z)/18:2(9Z,12Z)/22:6(4Z,7Z,10Z,13Z,16Z,19Z))
Homo sapiens, Harmonizome dataset HMDB Metabolites of Enzymes

Link: http://www.hmdb.ca/metabolites/HMDB54499
Set type: metabolite
Association: protein-metabolite associations by manual literature curation
Measurement: association by literature curation

Genes (34):
- DGAT1 (diacylglycerol O-acyltransferase 1)
- APOE (apolipoprotein E)
- DGAT2 (diacylglycerol O-acyltransferase 2)
- MOGAT2 (monoacylglycerol O-acyltransferase 2)
- CETP (cholesteryl ester transfer protein)
- LIPF (lipase F, gastric type)
- P4HB (prolyl 4-hydroxylase subunit beta)
- CPT1B (carnitine palmitoyltransferase 1B)
- APOC3 (apolipoprotein C3)
- APOA4 (apolipoprotein A4)
- CPT1A (carnitine palmitoyltransferase 1A)
- PLB1 (phospholipase B1)
- LIPE (lipase E, hormone sensitive type)
- LIPA (lipase A, lysosomal acid type)
- MGLL (monoglyceride lipase)
- PNLIPRP2 (pancreatic lipase related protein 2 (gene/pseudogene))
- CD36 (CD36 molecule (CD36 blood group))
- LPL (lipoprotein lipase)
- PNLIPRP1 (pancreatic lipase related protein 1)
- APOA1 (apolipoprotein A1)
- MTTP (microsomal triglyceride transfer protein)
- PNPLA4 (patatin like domain 4, phospholipase and triacylglycerol lipase)
- LIPG (lipase G, endothelial type)
- CPT2 (carnitine palmitoyltransferase 2)
- SLC27A1 (solute carrier family 27 member 1)
- PNLIP (pancreatic lipase)
- CES1 (carboxylesterase 1)
- APOB (apolipoprotein B)
- MOGAT3 (monoacylglycerol O-acyltransferase 3)
- PNPLA3 (patatin like domain 3, 1-acylglycerol-3-phosphate O-acyltransferase)
- MOGAT1 (monoacylglycerol O-acyltransferase 1)
- CEL (carboxyl ester lipase)
- APOA5 (apolipoprotein A5)
- LIPC (lipase C, hepatic type)
